Set: Hyperimmunoglobulinemia D periodic fever syndrome
Species: Homo sapiens
Database: Harmonizome dataset DISEASES Text-mining Gene-Disease Association Evidence Scores 2025
Set type: disease
Association: gene-disease associations from automated text-mining of biomedical literature
Measurement: association by text-mining

Genes (108):
- MVK (mevalonate kinase)
- MEFV (MEFV innate immunity regulator, pyrin)
- NLRP3 (NLR family pyrin domain containing 3)
- PSTPIP1 (proline-serine-threonine phosphatase interacting protein 1)
- NLRP12 (NLR family pyrin domain containing 12)
- TNFRSF1A (TNF receptor superfamily member 1A)
- IL1B (interleukin 1 beta)
- NLRC4 (NLR family CARD domain containing 4)
- IL36R (interleukin 36 receptor)
- IL1RN (interleukin 1 receptor antagonist)
- IL1A (interleukin 1 alpha)
- IL36RN (interleukin 36 receptor antagonist)
- LPIN2 (lipin 2)
- CARD14 (caspase recruitment domain family member 14)
- CASP1 (caspase 1)
- WDR1 (WD repeat domain 1)
- NOD2 (nucleotide binding oligomerization domain containing 2)
- PKN1 (protein kinase N1)
- OTULIN (OTU deubiquitinase with linear linkage specificity)
- TRNT1 (tRNA nucleotidyl transferase 1)
- IL18 (interleukin 18)
- TNF (tumor necrosis factor)
- ADA2 (adenosine deaminase 2)
- NLRP1 (NLR family pyrin domain containing 1)
- PKN2 (protein kinase N2)
- RBCK1 (RANBP2-type and C3HC4-type zinc finger containing 1)
- RNASEH2C (ribonuclease H2 subunit C)
- PLCG2 (phospholipase C gamma 2)
- IL1R1 (interleukin 1 receptor type 1)
- UNC13D (unc-13 homolog D)
- TNFAIP3 (TNF alpha induced protein 3)
- LACC1 (laccase domain multifunctional purine nucleosidase 1)
- IL38 (interleukin 38)
- AIM2 (absent in melanoma 2)
- RNASEH2B (ribonuclease H2 subunit B)
- PSMA3 (proteasome 20S subunit alpha 3)
- PSMB8 (proteasome 20S subunit beta 8)
- IL6 (interleukin 6)
- PMVK (phosphomevalonate kinase)
- AP1S3 (adaptor related protein complex 1 subunit sigma 3)
- CRP (C-reactive protein)
- STING1 (stimulator of interferon response cGAMP interactor 1)
- HMGCR (3-hydroxy-3-methylglutaryl-CoA reductase)
- IL18BP (interleukin 18 binding protein)
- RNF31 (ring finger protein 31)
- RHOA (ras homolog family member A)
- SHARPIN (SHANK associated RH domain interactor)
- IL1RAP (interleukin 1 receptor accessory protein)
- SAA2 (serum amyloid A2)
- POMP (proteasome maturation protein)
- SAA1 (serum amyloid A1)
- ZNF318 (zinc finger protein 318)
- IFNG (interferon gamma)
- PSMB4 (proteasome 20S subunit beta 4)
- SAMHD1 (SAM and HD domain containing deoxynucleoside triphosphate triphosphohydrolase 1)
- FDPS (farnesyl diphosphate synthase)
- STX11 (syntaxin 11)
- RNASEH2A (ribonuclease H2 subunit A)
- IL1RAPL2 (interleukin 1 receptor accessory protein like 2)
- AP3B1 (adaptor related protein complex 3 subunit beta 1)
- TNFRSF13B (TNF receptor superfamily member 13B)
- STAT1 (signal transducer and activator of transcription 1)
- GSDMD (gasdermin D)
- IL17A (interleukin 17A)
- AICDA (activation induced cytidine deaminase)
- IL10 (interleukin 10)
- SH2D1A (SH2 domain containing 1A)
- ADAR (adenosine deaminase RNA specific)
- IL36G (interleukin 36 gamma)
- SAA2-SAA4 (SAA2-SAA4 readthrough)
- FDFT1 (farnesyl-diphosphate farnesyltransferase 1)
- RIPK1 (receptor interacting serine/threonine kinase 1)
- MVD (mevalonate diphosphate decarboxylase)
- DNASE2 (deoxyribonuclease 2, lysosomal)
- PSMG2 (proteasome assembly chaperone 2)
- IL37 (interleukin 37)
- CD4 (CD4 molecule)
- CARD8 (caspase recruitment domain family member 8)
- PSMB9 (proteasome 20S subunit beta 9)
- NLRP6 (NLR family pyrin domain containing 6)
- DOCK8 (dedicator of cytokinesis 8)
- ARPC1B (actin related protein 2/3 complex subunit 1B)
- GZMM (granzyme M)
- IFNB1 (interferon beta 1)
- SAA4 (serum amyloid A4, constitutive)
- STXBP2 (syntaxin binding protein 2)
- TNFSF13B (TNF superfamily member 13b)
- DCLRE1C (DNA cross-link repair 1C)
- IRAK4 (interleukin 1 receptor associated kinase 4)
- CD40LG (CD40 ligand)
- IL33 (interleukin 33)
- CLEC7A (C-type lectin domain containing 7A)
- IFNA1 (interferon alpha 1)
- LYST (lysosomal trafficking regulator)
- NLRP7 (NLR family pyrin domain containing 7)
- PRPF3 (pre-mRNA processing factor 3)
- NFKB1 (nuclear factor kappa B subunit 1)
- CEBPE (CCAAT enhancer binding protein epsilon)
- IKBKG (inhibitor of nuclear factor kappa B kinase regulatory subunit gamma)
- IFIH1 (interferon induced with helicase C domain 1)
- DHDDS (dehydrodolichyl diphosphate synthase subunit)
- CGAS (cyclic GMP-AMP synthase)
- CXCL8 (C-X-C motif chemokine ligand 8)
- TLR4 (toll like receptor 4)
- IFT140 (intraflagellar transport 140)
- ADA (adenosine deaminase)
- IL2 (interleukin 2)
- BAHD1 (bromo adjacent homology domain containing 1)
